Phenotype: decreased pre-B cell number
Species: Mus musculus
Database: Mouse Genome Informatics, Mammalian Phenotype annotations of single-gene genotypes
Description: reduced number of the cells in the B lymphocyte lineage that have undergone VDJ rearrangement of the immunoglobulin heavy chain and are in the process of V-J rearrangement of the light chain: these cells express mu heavy chain on the cell surface
Identifier: MP:0008209
Synonyms: decreased number of pre-B cells; decreased pre-B lymphocyte cell number; reduced pre-B cell number
Parent terms: is a abnormal pre-B cell morphology; is a decreased B cell number
Child terms with annotated genes: absent pre-B cells (10)

Genes whose perturbation gives this phenotype (66):
- Abl1 (Abl proto-oncogene 1, non-receptor tyrosine kinase): Abl1<m1>/Abl1<m1> PMID:2065353; Abl1<m1>/Abl1<m1> PMID:7671324
- Aff1 (AF4/FMR2 family, member 1): Aff1<tm1Cim>/Aff1<tm1Cim> PMID:10887138
- Arid3a (AT-rich interaction domain 3A): Arid3a<tm1Pwt>/Arid3a<tm1Pwt> PMID:21199920
- Asxl1 (ASXL transcriptional regulator 1): Asxl1<tm1Bc>/Asxl1<tm1Bc> PMID:19861679
- Atm (ataxia telangiectasia mutated): Atm<tm1Bal>/Atm<tm1Bal> PMID:8843194; Atm<tm1Fwa>/Atm<tm1Fwa> PMID:10716718
- Atp11c (ATPase, class VI, type 11C): Atp11c<ambr>/Y PMID:21423173
- Bcl2 (B cell leukemia/lymphoma 2): Bcl2<tm1Dlo>/Bcl2<tm1Dlo> PMID:8170972; Bcl2<tm1Lbox>/Bcl2<tm1Lbox> PMID:16982684
- Blnk (B cell linker): Blnk<tm1Kplm>/Blnk<tm1Kplm> PMID:10700474
- Card11 (caspase recruitment domain family, member 11): Card11<em1Welu>/Card11<em1Welu> PMID:31784498
- Ccnd3 (cyclin D3): Ccnd3<tm1Pisc>/Ccnd3<tm1Pisc> PMID:23079656; Ccnd3<tm1.1(Ccnd2)Iaai>/Ccnd3<tm1.1(Ccnd2)Iaai> PMID:23079656
- Cd24a (CD24a antigen): Cd24a<tm1Pjln>/Cd24a<tm1Pjln> PMID:9028339
- Cd79a (CD79A antigen (immunoglobulin-associated alpha)): Cd79a<tm5.1Cgn>/Cd79a<tm5.1Cgn> PMID:17420268; Cd79a<tm2Cgn>/Cd79a<tm2Cgn> PMID:11136817
- Cd79b (CD79B antigen): Cd79b<tm2.1Mnz>/Cd79b<tm2.1Mnz> PMID:11136817
- Cxcl12 (C-X-C motif chemokine ligand 12): Cxcl12<tm1Tng>/Cxcl12<tm1Tng> PMID:8757135
- Cxcr2 (C-X-C motif chemokine receptor 2): Cxcr2<tm1a(EUCOMM)Wtsi>/Cxcr2<tm1a(EUCOMM)Wtsi>
- Dck (deoxycytidine kinase): Dck<tm1.1Radu>/Dck<tm1.1Radu> PMID:20080663
- Dclre1c (DNA cross-link repair 1C): Dclre1c<tm1Jsek>/Dclre1c<tm1Jsek> PMID:19349461; Dclre1c<m1Brck>/Dclre1c<m1Brck> PMID:24069355
- Dkc1 (dyskeratosis congenita 1, dyskerin): Dkc1<tm1Ppp>/Y PMID:12522253
- Dsg3 (desmoglein 3): Dsg3<sqk>/Dsg3<sqk> PMID:25542773
- Ewsr1 (Ewing sarcoma breakpoint region 1): Ewsr1<tm1Sblee>/Ewsr1<tm1Sblee> PMID:17415412
- Flt3 (FMS-like tyrosine kinase 3): Flt3<tm1Irl>/Flt3<tm1Irl> PMID:7621074
- Flt3l (FMS-like tyrosine kinase 3 ligand): Flt3l<tm1Imx>/Flt3l<tm1Imx> PMID:12387740
- Fnip1 (folliculin interacting protein 1): Fnip1<Gt(RRM154)Byg>/Fnip1<Gt(RRM154)Byg> PMID:22709692; Fnip1<tm1.2Baba>/Fnip1<tm1.2Baba> PMID:22709692
- Fzd9 (frizzled class receptor 9): Fzd9<tm1Uta>/Fzd9<tm1Uta> PMID:15572594
- Hax1 (HCLS1 associated X-1): Hax1<tm1.1Gach>/Hax1<tm1.1Gach> PMID:20865787
- Hspa9 (heat shock protein family A (Hsp70) member 9): Hspa9<Gt(IST14901H6)Tigm>/Hspa9<+> PMID:25550197
- Htra2 (HtrA serine peptidase 2): Htra2<mnd2>/Htra2<mnd2> PMID:18288109
- Ifng (interferon gamma): Ifng<tm1.1Hayg>/Ifng<tm1.1Hayg> PMID:25342713
- Igh (immunoglobulin heavy chain complex): Igh<tm1.1Hws>/Igh<tm1.1Hws> PMID:16272317; Igh<tm2.1Hws>/Igh<tm2.1Hws> PMID:16754718; Igh<tm1.2Rsky>/Igh<tm1.2Rsky> PMID:17420268; 4 more
- Igh-J (immunoglobulin heavy chain, joining region): Igh-J<tm1(CB20)Riho>/Igh-J<tm1(CB20)Riho> PMID:21940677; Igh-J<tm1(CB20)Riho>/Igh-J<+> PMID:21940677
- Ighm (immunoglobulin heavy constant mu): Ighm<tm1.1(IGH-2)Cog>/Ighm<tm1.1(IGH-2)Cog> PMID:20133609; Ighm<tm1.1Aak>/Ighm<tm1.1Aak> PMID:21378751
- Igk (immunoglobulin kappa chain complex): Igk<tm2Ybgn>/Igk<tm2Ybgn> PMID:17546032
- Ikzf1 (IKAROS family zinc finger 1): Ikzf1<plstc>/Ikzf1<+> PMID:12871645; Ikzf1<tm1.1Smale>/Ikzf1<tm1.1Smale> PMID:24013668
- Il2rg (interleukin 2 receptor, gamma chain): Il2rg<tm1Cgn>/Il2rg<tm1Cgn> PMID:7831294; Il2rg<tm1Cgn>/Y PMID:7831294
- Inpp5d (inositol polyphosphate-5-phosphatase D): Inpp5d<tm1Dmt>/Inpp5d<tm1Dmt> PMID:21421839; Inpp5d<el20>/Inpp5d<el20> PMID:21421839
- Jak3 (Janus kinase 3): Jak3<tm1Tks>/Jak3<tm1Tks> PMID:8777722
- Kat6a (K(lysine) acetyltransferase 6A): Kat6a<tm1.1Glac>/Kat6a<tm1.1Glac> PMID:19264921
- Kmt2e (lysine (K)-specific methyltransferase 2E): Kmt2e<tm1.1Hjf>/Kmt2e<tm1.1Hjf> PMID:18952892
- Lrrc8a (leucine rich repeat containing 8A VRAC subunit A): Lrrc8a<tm1.1Geha>/Lrrc8a<tm1.1Geha> PMID:24752297
- Mgat5b (mannoside acetylglucosaminyltransferase 5, isoenzyme B): Mgat5b<tm1.1Cfg>/Mgat5b<tm1.1Cfg> PMID:23118208
- Mirc1: Mirc1<tm1.2Tyj>/Mirc1<tm1.2Tyj> PMID:18329372; Mirc1<tm1.3Tyj>/Mirc1<tm1.3Tyj> PMID:18329372; Mirc1<tm1.1Aven>/Mirc1<tm1.1Aven> PMID:26029871; 1 more
- Msi2 (musashi RNA-binding protein 2): Msi2<Gt(E035H03)Wrst>/Msi2<Gt(E035H03)Wrst> PMID:21613258
- Myb (Myb proto-oncogene, transcription factor): Myb<tm1.1Cgn>/Myb<+> PMID:17923094
- Mzb1 (marginal zone B and B1 cell-specific protein 1): Mzb1<tm1.2Rug>/Mzb1<tm1.2Rug> PMID:24888588
- Nbn (nibrin): Nbn<tm1Xu>/Nbn<tm1Xu> PMID:11889050
- Pdia6 (protein disulfide isomerase associated 6): Pdia6<em1Btlr>/Pdia6<m1Btlr> PMID:31985756
- Pfdn1 (prefoldin 1): Pfdn1<Gt(GTR1.3)1Rul>/Pfdn1<Gt(GTR1.3)1Rul> PMID:18566413
- Pik3ap1 (phosphoinositide-3-kinase adaptor protein 1): Pik3ap1<tm1Kuro>/Pik3ap1<tm1Kuro> PMID:11877477
- Pik3r1 (phosphoinositide-3-kinase regulatory subunit 1): Pik3r1<tm1Tka>/Pik3r1<tm1Tka> PMID:9888854; Pik3r1<tm1Dfr>/Pik3r1<tm1Dfr> PMID:16354682
- Pole3 (polymerase (DNA directed), epsilon 3 (p17 subunit)): Pole3<em3Tbo>/Pole3<em3Tbo> PMID:32553171; Pole3<em4Tbo>/Pole3<em4Tbo> PMID:32553171
- Polg (polymerase (DNA directed), gamma): Polg<tm1Prol>/Polg<tm1Prol> PMID:19734452
- Prkdc (protein kinase, DNA activated, catalytic polypeptide): Prkdc<scid>/Prkdc<scid> PMID:7995938; Prkdc<scid>/Prkdc<scid> PMID:8806787
- Rad50 (RAD50 double strand break repair protein): Rad50<tm2Jpt>/Rad50<tm2Jpt> PMID:12208847
- Rag2 (recombination activating gene 2): Rag2<tm1Libo>/Rag2<tm1Libo> PMID:12871643; Rag2<tm1Mao>/Rag2<tm1Mao> PMID:12531919; Rag2<tm1Fwa>/Rag2<tm1Mao> PMID:12531919; 1 more
- Relb (Relb proto-oncogene, NFKB subunit): Relb<Tg(H2-K1/GH1)106Bri>/Relb<Tg(H2-K1/GH1)106Bri> PMID:1443055
- Rnf8 (ring finger protein 8): Rnf8<Gt(RRR260)Byg>/Rnf8<Gt(RRR260)Byg> PMID:20385750; Rnf8<Gt(AS0574)Wtsi>/Rnf8<Gt(AS0574)Wtsi> PMID:20385750
- Serpini2 (serine (or cysteine) peptidase inhibitor, clade I, member 2): Serpini2<pq>/Serpini2<pq> PMID:16184191
- Sgpl1 (sphingosine phosphate lyase 1): Sgpl1<Gt(OST58278)Lex>/Sgpl1<Gt(OST58278)Lex> PMID:19119317
- Socs1 (suppressor of cytokine signaling 1): Socs1<tm1Wehi>/Socs1<tm1Wehi> PMID:9826711
- Spi1 (Spi-1 proto-oncogene): Spi1<tm1.3Dgt>/Spi1<tm1.3Dgt> PMID:16311598
- Tcf12 (transcription factor 12): Tcf12<tm2Zhu>/Tcf12<tm2Zhu> PMID:10958665
- Tcf3 (transcription factor 3): Tcf3<tm1Wein>/Tcf3<+> PMID:15078898; Tcf3<tm2Zhu>/Tcf3<tm2Zhu> PMID:9584174; Tcf3<tm3.1Cmu>/Tcf3<tm3.1Cmu> PMID:19752184
- Tet2 (tet methylcytosine dioxygenase 2): Tet2<Gt(AN0709)Wtsi>/Tet2<Gt(AN0709)Wtsi> PMID:21723201
- Twsg1 (twisted gastrulation BMP signaling modulator 1): Twsg1<tm1Nosa>/Twsg1<tm1Nosa> PMID:12665593
- Vpreb1a (V-set pre-B cell surrogate light chain 1A): Vpreb1a<tm1Ilm>/Vpreb1a<tm1Ilm> PMID:16361315
- Wbp1l (WW domain binding protein 1 like): Wbp1l<tm2a(EUCOMM)Hmgu>/Wbp1l<tm2a(EUCOMM)Hmgu> PMID:31845480

Further genes annotated to more specific terms (5):
Syk, Crebbp, Xrcc6, Cycs, Sox4
